Organism: Homo sapiens
Source: Harmonizome dataset GO Biological Process Annotations 2015
Set type: biological process

Genes (7):
- SHARPIN (SHANK associated RH domain interactor)
- DEDD2 (death effector domain containing 2)
- ACVR1C (activin A receptor type 1C)
- TMEM150C (transmembrane protein 150C)
- TMEM150B (transmembrane protein 150B)
- BLCAP (BLCAP apoptosis inducing factor)
- TMEM150A (transmembrane protein 150A)

Gene list: apoptotic nuclear changes
Alterations undergone by nuclei at the molecular and morphological level as part of the execution phase of apoptosis. (Gene Ontology, GO_0030262)
Link: http://amigo.geneontology.org/amigo/term/GO:0030262
